Organism: Saccharomyces cerevisiae S288C
Source: Alliance of Genome Resources disease annotations
Evidence codes: IEA electronic annotation

Associated genes (1):
- CDC28 (cyclin-dependent serine/threonine-protein kinase CDC28): marker via orthology, IEA based on CDK1 (Hsa)

Disease: gallbladder adenocarcinoma
A gallbladder carcinoma that derives from epithelial cells of glandular origin.
Identifier: DOID:3500
Synonyms: adenocarcinoma of the gallbladder
Parent terms: is a adenocarcinoma; is a gallbladder carcinoma
